# CAAX-protein geranylgeranyltransferase complex

Organism: Aspergillus nidulans FGSC A4
Source: Gene Ontology annotations
Aspect: cellular component
Evidence codes: IBA biological aspect of ancestor; IEA electronic annotation

A heterodimeric enzyme, composed of an alpha and a beta subunit. Participates in the post-translational C-terminal modification of several small GTPases, allowing their targeting to the membrane.

Genes annotated directly (2):
- cdc43 (protein geranylgeranyltransferase type I subunit CDC43): part of, IBA
- ramB (bifunctional protein farnesyltransferase/protein geranylgeranyltransferase): part of, IBA; IEA

Identifier: GO:0005953
Parent terms: is a intracellular protein-containing complex; is a transferase complex
